Organism: Homo sapiens
Source: ChIP-Atlas target genes
Method: ChIP-seq peaks within 1 kb of the transcription start site, averaged over public experiments; at most 1,000 genes are listed

Genes ranked by mean peak score (1000):
CCDC174 PSMC5 FTSJ3 LEMD2 STRIP1 TXNIP PCIF1 PRKCSH ODAD3 NDUFAB1 WBP1L FARSA PSMB4 DHX40 ATP5MF-PTCD1 ATP5MF OXSR1 ZNF595 CRK TSLIG1 RBBP4 OPLAH FBXO38 TYW2 CEP350
UQCRH LRRC41 CIAO3 VPS29 RAD9B FBXO31 TSSK6 NDUFA13 TMED1 MAP1LC3B RPS27 SETDB2 CAB39L METTL23 JMJD6 CLPX RAB6A TANGO6 FBXL18 UTP11 PTMA UBE2G1 TCERG1 SEC24C ATP5F1E
LZTR1 NUDT13 ZSCAN31 VDAC2 SUPT5H NXT1 PIH1D1 ZNF668 ZNF646 SFT2D2 SBNO1 RRP1B HSF2BP FAM32A TMEM91 B9D2 ZCCHC7 KHSRP BCAS3 ABCA3 SART3 ISCU TBX6 TEX14 RAD51C
EED LSM10 ZSWIM9 LIG1 CARD8 EIF3B PPFIA4 PICK1 DYNLT4 BTBD19 CTNNBL1 CPEB4 HSPA9 NAPEPLD CHMP3 PNPO SPG11 RANBP2 SNF8 PLPBP PSMB6 NAGLU FEM1A CDK5RAP2 DNAJC11
TXLNA ZNF280C CCDC137 ZMYND8 GLG1 SRP19 NADK2 PMS2 AIMP2 WIPF2 TARBP2 TRPC4AP NOSIP ERAP1 STK25 SMDT1 ZFYVE27 HLTF PCBP1 YBX1 PNPLA6 HEMK2 STK40 PRCC EVI5
PANK4 SKIC2 NELFE DNA2 KIF2A SUPV3L1 SLC7A5 RTL10 GNB1L ALDOC TSNAXIP1 RANBP10 PAFAH2 FNBP4 APPL2 ATP5MC2 AKR1A1 EZR SHLD1 RAD52 RPL31 SUMO2 ATL3 NDUFS7 CHMP4B
SYF2 UBE2D2 PC LEMD3 CCRL2 ACBD4 ZBTB35 PPIH CDK5RAP3 BCL7C SEH1L CALCOCO1 TCFL5 DGCR8 BDP1 NADK TCAIM PRAME MRTO4 EMC1 LUC7L3 ZNF280D NUP214 CWC25 COPS6
RBBP5 SRRM2 TRNAU1AP GTF2H4 AGPS PMVK KDM3A UNK ADK AP2S1 DDX23 NRF1 PLEC ZCWPW1 MEPCE KIFC1 USP14 FBXL19 P2RX6 TTC39A GTF2IRD1 ARFGEF2 SEC14L1 UCKL1 PHB2
LEPROTL1 HADHB HADHA CLPB MPDU1 LOC100996842 CACTIN SGTA IFRD2 PUM1 S100A2 CENPS-CORT CENPS TRIM44 RPA2 BOD1 LAMTOR1 GP1BB HLCS TCF25 SCAND3 RPS13 GNL3L RFC1 CASC3
KLHL21 SLC12A6 CSTF3 TOLLIP TMEM268 CASP2 SYCE2 HBQ1 WTAP SOD2 UFSP1 STX4 MSL2 WSB1 POLR2J3 MRPL53 ADNP ALKBH2 LARP1 TPR ODR4 AHCTF1 C1orf159 BCL7B MAPK1
NUMBL NUDCD1 REPIN1 SAYSD1 FBXL5 CMTM3 INTS4 LDHA KAT5 FBXW11 HNRNPH1 TCEA2 PCCB OLA1 RAB8A CYLD CAP1 FOXRED2 PEDS1-UBE2V1 PEDS1 NUP85 BAG6 PDE4A MVK DLGAP4
POLE4 DHX8 LUC7L PDE12 ZNF628 RPS26 SLC33A2 EEF2K C6orf89 RBM17 PIGZ NEK3 SNAI1 PSMA1 PDE3B PAQR7 RIOK2 ACBD5 TRIM37 DIABLO TSSC4 TELO2 NRDE2 ZNF444 TBC1D15
C10orf88 AHCYL2 UCP2 CFAP418 ASPSCR1 FAAP20 IP6K1 ZAP70 GGACT TIMM50 ADSS1 SRRT PPM1G SCNM1 LYSMD1 FAM76A CAPN15 TMEM170A DDX39B EXOC7 THUMPD3 CCDC144A SULT1A4 SULT1A3 URGCP
UBE2D4 REX1BD METTL5 ZFYVE1 ZNF473 VRK3 SLC25A6 RHOG DDX50 SQSTM1 DHDDS MMACHC E2F6 CCDC163 UQCRQ GDF9 VTI1B THAP7 MGA TMEM185B HNRNPF PUF60 NSMAF CALR3 C19orf44
SDF4 PHB1 B3GALT6 PGAP2 IL10RA TEAD3 PPCDC ING4 NPRL2 CYB561D2 NFE2L1 SMIM12 ZNF598 FADS2 FADS1 CYB561 LSM14A ESD PDAP1 BUD31 DRC4 POLG TMEM116 KRR1 ERP29
SET SMIM10 ARFGAP3 OR8G2P NCOA3 MLXIP MAST2 LCLAT1 NBPF1 SLC33A1 HILPDA NUP205 VARS1 SURF6 SND1 GDI2 EBAG9 ARHGAP22 RYBP CEP131 RAB4A ZNF580 SRSF1 C19orf48P DFFA
TOMM20 CPQ ACACA POLR3E GTF2IRD2B PEMT CCDC146 PTPMT1 MTHFS CELF1 COMTD1 METTL2B HCRT VCPIP1 SF3A3 SACM1L C8orf44-SGK3 CRKL AIP UBE2Q1 LTN1 COQ8A CC2D1A BRME1 HTATIP2
TOMM40 EXD1 CHP1 SIRT4 TNXB LARP1B GATAD2A EIF2D DUS1L PNO1 USP37 TAOK2 MED15 CNOT9 RFX7 MED23 GABPB2 TUBD1 RPS6KB1 CHEK1 ZNF408 ARHGAP1 POLE2 NT5C SOCS1
FCSK CTSF BLCAP NFATC3 NOC3L METTL13 CREM MAJIN BANP PES1 CDC73 C1orf216 BIRC5 RNF130 PKN1 TMEM187 HIKESHI HCFC1 WDPCP MDH1 HIC2 C2orf42 MRPS15 RBM4 PLEKHG4
STXBP3 RHOT2 ANXA2R ZNF221 LTA4H ILF2 GABPB1 OXA1L AHCY MED16 LUC7L2 FMC1-LUC7L2 FMC1 UHMK1 SOX6 C11orf58 AP1G1 DNPH1 ZNF331 FBXO42 ALDH3B1 LRRC61 ADAM15 EPB41 SLC25A51
ZNF513 ATP9B RAMAC EIF4EBP3 PPP1R3D FAM217B GSTA4 TMEM248 SCRN2 RHOF WHR1 KLC1 DXO SLC38A1 ZNF428 ICAM2 KNL1 ASB6 TIMM21 FBXO15 FRMD8 MR1 CACNB3 ALDOA ENO1
ST3GAL2 AFF4 AK2 SLC3A2 PITX1 GORAB OSTM1 LRRC37A3 INVS ERP44 PDE7A WARS2 NUP155 VWA7 RAB29 SLC67A1 RAB11A MICOS13 HSD11B1L GSPT1 RIC8B EIF4G3 DPEP2 SMPD2 ROM1
PPIL6 EML3 UBE2L3 RAD50 DPP9 DNAJA2 SLC35B1 CNTRL C5 RC3H2 HNRNPC AP5B1 CSTF2T PPIF MAPK8 HERPUD1 CRTC2 FKBP5 EEA1 PGLS SPTY2D1 HES6 RSAD1 PLK3 NRBF2
MALSU1 POMK FANCD2 CENPA KIAA2013 SNX9 GALK2 GCN1 DDX42 CCDC47 IMPDH2 REXO1 EIF3L ANKRD54 SYNGR4 RSPH3 HDAC1 ZNF22 WDSUB1 MTERF1 RAB7A NIT2 GOLGA5 RNFT1 ATG16L2
TMEM259 SH3BGR LCA5L ICAM1 RPP40 PTH2 PPA1 GFY CFAP20 RPS20 RABGGTA DIAPH1 UQCC1 ZNF576 USP4 ISG20 IRGQ DEF6 PLK1 HINT3 RWDD1 MAPT MEAF6 ATG14 AVPI1
PIGL HIRIP3 NUP210 NOS3 VARS2 CLCF1 C15orf40 CAND1 B4GALT3 TMEM183A ZNF785 ZNF644 UPF2 MXD1 CDK11A ABCF3 HGS SACK1A ELOVL1 ARL16 RMP64 DDX46 TRIM59 GOSR2 TEX30
RPP25 RBM38 DDX1 UFM1 SEPTIN1 FBXO4 TRIP4 CTCFL TFEB SLC17A5 RPSA RNF2 MRPL38 DYNC2I2 TFPT PRPF31 SLC7A6OS PRMT7 DCPS C1orf74 LRRC8B ARHGAP35 NSUN5 PPIL2 ZNF593
SNRPD1 C1orf232 GTF3C4 DDX31 TP53BP2 VMA21 ANKRD13D ARHGDIA RPAIN NUP88 PTP4A2 INTS1 TRIP6 XKR9 LACTB2 RBM12 DCT CPNE1 ICE1 SCAMP4 ADAT3 ZNF335 TRIM45 PHLDB1 PABPN1
UTP14A CCAR1 PPM1D ZFR LSM11 SLC60A2 AP3S2 THNSL1 RPS5 MCRIP1 TMEM186 PMM2 CKLF-CMTM1 CKLF STING1 COL1A1 B3GAT3 ZGPAT ARFRP1 COL6A1 XTBD1 HDAC2 MON1B L3HYPDH JKAMP
SNRPE RRP9 PARP3 GOLGA8A STAM2 SFT2D3 WNT2B TM9SF4 ISL2 HINFP SPHK1 RFFL PARL DHRS13 NBEAL2 PPT1 DNMT3A MGRN1 SSNA1 PRMT5 ANAPC2 MRPL27 EME1 MACROH2A1 EXOSC5
CRCP BTRC BCKDHA MTHFD1 FBXO34 RABGEF1 LENG8 SLC25A45 NUCKS1 PRCD MFAP1 SLC35E2A POLR3A KMT2C SLC7A8 PPP3CC IPO13 CEP295 TEX15 S100Z DLD SPAG7 RTEL1 SRD5A3 SLC39A13
YTHDF2 PDIA5 RALBP1 LOC112694756 ZNF384 SUDS3 IMMP2L DDX17 CLPP TTI1 RPRD1B STX2 COXFA4 GTPBP2 RBM18 MRRF RNF32 FAM53A BEST1 EFTUD2 DNAAF19 PHF19 MLF1 ATP5F1A CD320
TIPARP KEAP1 INKA2 DYRK3 DIP2A CNOT2 BBLN SAE1 NR0B2 FARSB CDC16 NUP62 NFYC MICU1 IQANK1 IL4I1 SACK1H ATF5 ANAPC7 CHCHD1 NAA80 HYAL3 TRMT112 PRDX5 PPP6R3
PIM3 ANKRD13A ESYT2 ZNF3 SARS2 MRPS12 MAZ VPS54 VMP1 PTRH2 TRMO SNRPA PRKAG1 ACTMAP POLDIP3 TTC33 DUS3L ACTR3C HSD17B14 CCDC107 TMEM109 SEPHS2 NSD3 UNC13D RHNO1
POLR1B FOXM1 STARD10 PSMD5 PDS5A GRHPR ABHD14B ABHD14A-ACY1 ABHD14A ADPRS ZNF140 PHF12 SNAP29 PI4KA NOB1 EPHX2 ZBTB45 NPL TSNAX NUDT4B CNPY2 RHBDD2 ING3 IBTK VPS13D
LARS1 ARF1 TNFRSF8 RPRD2 FOXK2 DDX18 TAF9 RAD17 AK6 NTPCR INTS7 DTL CCDC6 MYO18B C1orf53 KCNH2 ADCK5 SCAND1 DRC9 CLCN7 C1QTNF5 ZCCHC4 SERF2 NANP GCHFR
CYBRD1 UBR4 NSFL1C GOPC ACCS PROSER3 GET4 DDX20 NYAP1 NEK11 CD247 CCDC83 ASTE1 SSR3 SCAPER PROCA1 PAK4 CRELD1 PRDM15 NOP14 GRK4 PUS7 DENR ZNF32 TMEM131L
RHEB MRPS18B PTP4A3 FIS1 ZER1 LEKR1 FDXACB1 CFAP68 AURKAIP1 ARL4A RRP36 PNISR LTBR RBM28 POGK RPL13 RPIA SDF2L1 OSBPL8 FRG1 C1orf174 ZNF280A NAGA ZNF783 TRAP1
VPS13B FAM234A SEMA4B ESCO1 PSMD3 BCLAF1 WEE1 PAK1IP1 NUDC IMPA2 C6orf52 TADA2A CCNL1 TRA2B SLC35A4 PRORP PPP2R3C NVL APBB3 ADO ZNF74 TDRKH DERL1 CCNB1 WDR74
SCRIB TUBGCP3 TTC13 TMEM69 TMCO6 RAP1GAP GPBP1L1 C10orf71 ANK1 RBL1 MBD6 FHL2 PYCR1 OSBP2 SLC25A44 LINGO1 CCDC86 TOR1AIP1 MCRS1 RAB5IF CACYBP POLR2M MAMSTR HECTD1 STARD9

Factor: ZNF592 (zinc finger protein 592)
